# Diabetic macroangiopathy

Organism: Homo sapiens
Source: DisGeNET, all sources
Class: Disease or Syndrome

Score below 0.1, mostly text-mined (9):
- ACE (angiotensin I converting enzyme)
- PON1 (paraoxonase 1)
- AKR1B1 (aldo-keto reductase family 1 member B)
- EPO (erythropoietin)
- LEP (leptin)
- LEPR (leptin receptor)
- LPL (lipoprotein lipase)
- MMP9 (matrix metallopeptidase 9)
- RETN (resistin)

UMLS: C1504375
